Organism: Xenopus tropicalis
Source: Gene Ontology annotations
Aspect: molecular function
Evidence codes: IBA biological aspect of ancestor; IEA electronic annotation; ISS sequence or structural similarity

Genes annotated directly (8):
- eny2 (enhancer of yellow 2 homolog): enables, IEA; ISS; IBA
- ncoa2: enables, IEA; ISS
- setd3 (SET domain containing 3, actin N3(tau)-histidine methyltransferase): enables, ISS; IBA
- prkcb (protein kinase C beta): enables, ISS
- arglu1 (arginine and glutamate rich 1): enables, ISS
- prmt1 (protein arginine methyltransferase 1): enables, ISS; IEA
- usp16 (ubiquitin specific peptidase 16): enables, ISS; IEA
- hipk2 (homeodomain interacting protein kinase 2): contributes to, IBA

Genes annotated directly: enables, IEA (6):
bcl9l bcl9 kdm1a prmt8 maml2 ncoa4

Genes annotated directly: enables, IEA; IBA (22):
- ncoa6
- tada2b (transcriptional adaptor 2B)
- ncoa3
- sfr1 (SWI5-dependent homologous recombination repair protein 1)
- ncoa1
- cited2 (Cbp/p300-interacting transactivator, with Glu/Asp rich carboxy-terminal domain, 2)
- mrtfb
- crebbp (CREB binding protein)
- wbp2nl (WBP2 N-terminal like)
- tada2a (transcriptional adaptor 2A)
- mycbp (MYC binding protein)
- sub1 (SUB1 homolog, transcriptional regulator)
- atxn7l3 (ataxin 7-like 3)
- maml1
- cited4 (Cbp/p300-interacting transactivator, with Glu/Asp rich carboxy-terminal domain, 4)
- ep300 (E1A binding protein p300)
- cbfb (core-binding factor subunit beta)
- mrtfa
- sra1 (steroid receptor RNA activator 1)
- wbp2 (WW domain binding protein 2)
- ppargc1a
- maml3

Genes annotated directly: enables, IBA (66):
- lpin2 (lipin 2)
- ss18l1 (synovial sarcoma translocation gene on chromosome 18-like 1)
- med27 (mediator complex subunit 27)
- med20 (mediator complex subunit 20)
- ctbp2l (C-terminal binding protein 2 like)
- kmt2c (lysine methyltransferase 2C)
- tada1 (transcriptional adaptor 1)
- rrp1b (ribosomal RNA processing 1B)
- med6 (mediator complex subunit 6)
- crtc1
- hcfc1 (host cell factor C1)
- zmiz1 (zinc finger, MIZ-type containing 1)
- ccdc124 (coiled-coil domain containing 124)
- nrip1 (nuclear receptor interacting protein 1)
- setd4 (SET domain containing 4)
- dyrk1a (dual specificity tyrosine-(Y)-phosphorylation regulated kinase 1A)
- taf9b (TATA-box binding protein associated factor 9b)
- med16 (mediator complex subunit 16)
- jup (junction plakoglobin)
- supt3h (SPT3 homolog, SAGA and STAGA complex component)
- ssbp2 (single-stranded DNA binding protein 2)
- myocd (myocardin)
- kmt2d (lysine methyltransferase 2D)
- tcf20
- dcaf6 (DDB1 and CUL4 associated factor 6)
- lpin1 (lipin 1)
- ctnnb1 (catenin beta 1)
- taf6l (TATA-box binding protein associated factor 6 like)
- lmo3 (LIM domain only 3)
- daxx (death-associated protein 6)
- ctbp1 (C-terminal binding protein 1)
- mta2 (metastasis associated 1 family member 2)
- lpin3 (lipin 3)
- med12 (mediator complex subunit 12)
- smarcb1 (SWI/SNF related BAF chromatin remodeling complex subunit B1)
- ppargc1b
- ssbp3 (single stranded DNA binding protein 3)
- pou2af2 (POU class 2 homeobox associating factor 2)
- sertad3 (SERTA domain containing 3)
- sertad1 (SERTA domain containing 1)
- LOC100496857 (SERTA domain-containing protein 2)
- taf6 (TATA-box binding protein associated factor 6)
- ssbp4 (single stranded DNA binding protein 4)
- dyrk1a.2 (dual-specificity tyrosine-(Y)-phosphorylation regulated kinase 1A, gene 2)
- calcoco1 (calcium binding and coiled-coil domain 1)
- lmo1 (LIM domain only 1)
- crtc2
- lmo2 (LIM domain only 2)
- mta1 (metastasis associated 1)
- cdca4 (cell division cycle associated 4)
- trip4 (thyroid hormone receptor interactor 4)
- ss18 (synovial sarcoma translocation, chromosome 18)
- pprc1 (peroxisome proliferator-activated receptor gamma, coactivator-related 1)
- bcl10 (BCL10, immune signaling adaptor)
- hcfc2 (host cell factor C2)
- zmiz2 (zinc finger MIZ-type containing 2)
- b3gnt3 (UDP-GlcNAc:betaGal beta-1,3-N-acetylglucosaminyltransferase 3, gene 1)
- yap1 (Yes associated protein 1)
- wwtr1
- ncoa7
- cited1 (Cbp/p300 interacting transactivator with Glu/Asp rich carboxy-terminal domain 1)
- myos (myoskeletin)
- med13 (mediator complex subunit 13)
- crtc3
- taf5l (TATA-box binding protein associated factor 5 like)
- sertad2 (SERTA domain containing 2)

GO term: transcription coactivator activity
A transcription coregulator activity that activates or increases the transcription of specific gene sets via binding to a DNA-binding transcription factor at a specific genomic locus, either on its own or as part of a complex. Coactivators often act by altering chromatin structure and modifications. For example, one class of transcription coactivators modifies chromatin structure through covalent modification of histones. A second class remodels the conformation of chromatin in an ATP-dependent fashion. A third class modulates interactions of DNA-bound DNA-binding transcription factors with other transcription coregulators. A fourth class of coactivator activity is the bridging of a DNA-binding transcription factor to the general (basal) transcription machinery. The Mediator complex, which bridges sequence-specific DNA binding transcription factors and RNA polymerase, is also a transcription coactivator.
Identifier: GO:0003713
Synonyms: transcription co-activator activity
Parent terms: is a transcription coregulator activity
